histone H4R3 methyltransferase activity
Danio rerio, ZFIN single-gene phenotypes, by affected structure or process

Catalysis of the reaction: S-adenosyl-L-methionine + (histone H4)-arginine (position 3) = S-adenosyl-L-homocysteine + (histone H4)-N-methyl-arginine (position 3). This reaction is the addition of a methyl group to the arginine residue at position 3 of histone H4, producing histone H4R3me.

Identifier: GO:0044020
Synonyms: histone H4KR3 methylation; histone H4R3 arginine methylase activity; histone methylase activity (H4-R3 specific); histone methyltransferase activity (H4-R3 specific); histone-arginine N-methyltransferase activity (H4-R3 specific)
Parent terms: is a protein-arginine N-methyltransferase activity; is a histone H4 methyltransferase activity
Aspect: molecular function

Genes whose perturbation gives this phenotype (1):
- prmt1 (protein arginine methyltransferase 1): (decreased occurrence) WT + MO1-prmt1 ZDB-PUB-110119-4
